ABalappaap
Caenorhabditis elegans, WormBase anatomy annotations

embryonic cell

Identifier: WBbt:0006727
Parent terms: is a embryonic cell

Genes expressed here (5):
- egl-18 (Putative transcription factor egl-18): WBPaper00004833
- elt-6 (Transcription factor elt-6): WBPaper00004833
- hcp-3 (Histone H3-like centromeric protein hcp-3): uncertain, WBPaper00005281
- sup-37 (C2H2-type domain-containing protein): WBPaper00040986
- unc-3 (Transcription factor unc-3): WBPaper00046563 | enriched, WBPaper00061340

Genes expressed here: enriched, WBPaper00061340 (298):
acbp-6, acs-25, adah-1, aexr-1, afd-1, AH9.3, aha-1, apr-1, aptf-3, asp-4, B0205.8, B0222.1, B0432.8, ben-1, bmk-1, brc-1, C01A2.1, C02B10.3, C05B5.1, C05B5.4, C05C12.1, C07A9.9, C08F1.10, C09F5.3, C09G12.17,
C17G1.5, C23H4.6, C24H12.1, C24H12.2, C27A7.5, C29F7.3, C40A11.4, C40A11.6, C47D12.4, C50F4.6, C53A5.16, catp-3, ccz-1, cdk-1, cec-5, ceh-10, ceh-32, ceh-53, cir-1, citk-1, citk-2, cki-1, clc-9, clec-266, clr-1,
cnd-1, col-111, cpf-1, crim-1, cst-2, ctl-1, ctsa-2, cutl-20, cya-1, cyp-31A2, D2024.1, dnj-22, EEED8.15, egg-5, egl-1, egrh-1, ent-2, eri-7, F08C6.5, F09G8.7, F15A4.10, F15A4.2, F16D3.6, F19B10.1, F19B10.10,
F22D3.5, F22E5.17, F23B12.4, F26A1.7, F26F12.2, F26F12.3, F28F9.2, F40G9.15, F40G9.5, F40G9.9, F42C5.6, F44F1.4, F48E3.6, F49A5.10, F49H6.5, F53H1.4, F54D5.5, F54E7.9, F56D2.2, F57G12.1, F59C6.12, fbxb-105, fbxb-3, fbxb-37, fbxb-78,
fbxb-88, fbxc-31, fbxc-51, flh-3, flp-15, fmil-1, frm-4, fubl-4, gem-4, gphr-1, gtl-1, H28G03.2, hat-1, hcp-4, her-1, hil-2, hil-3, his-17, his-24, his-38, his-41, his-66, his-72, hmg-1.1, hmg-11,
hmg-6, homt-1, hrpa-1, htz-1, ify-1, igcm-2, igcm-4, inft-2, inx-22, inx-3, ipla-4, K01A2.4, K07A1.15, K08F11.1, K10C2.12, K12H6.7, kmo-2, knl-2, knl-3, lelo-3, lido-10, lido-11, lido-8, lido-9, lim-4,
lron-5, lsy-22, M03C11.6, M79.2, mau-2, mdf-2, mek-2, memb-2, mis-12, mix-1, mmab-1, mnk-1, mod-5, mogs-1, mps-2, mrp-5, nas-37, ndc-80, nhr-136, nipi-3, nish-1, nlr-1, nonu-1, npp-22, npr-3,
npr-43, nrps-1, nssp-37, nubp-1, otpl-8, pab-2, pafo-1, pag-3, pcaf-1, phf-10, phf-5, pho-5, pif-1, pigu-1, pmp-3, polg-1, pqn-36, pxd-1, pyr-1, R02F2.1, R04E5.9, R07D5.2, R11G1.2, R12B2.8, R160.10,
rabr-1, ral-1, rbm-39, rei-1, rga-4, rgs-1, rict-1, riok-3, rnr-1, rnst-2, rom-4, rsa-2, rsf-1, sas-5, sex-1, sgo-1, skr-19, skr-21, sld-5, slmp-1, smc-3, smu-2, sptf-3, srab-25, srd-32,
sre-38, srg-62, srh-125, sto-1, sto-4, str-144, sup-26, swsn-3, syx-3, T04A8.7, T04G9.4, T05H4.11, T09B4.5, T11B7.2, T16A1.10, T22F3.12, T23B3.2, T25B9.8, T25E12.6, T27A1.2, T28B8.1, tads-1, taf-5, tag-335, tag-68,
thoc-5, toe-2, top-2, try-1, ubc-9, unc-39, unc-71, vab-23, vps-15, vps-52, W01C8.5, W03F9.2, W04A8.1, W09D6.1, W10D9.1, wac-1.2, wdr-37, Y17D7C.1, Y17D7C.6, Y17G9B.11, Y17G9B.2, Y37E11AL.3, Y39A3CL.7, Y39B6A.37, Y39B6A.42,
Y40C5A.4, Y41D4A.3, Y42H9AR.2, Y45G5AM.7, Y46G5A.7, Y47G6A.31, Y53G8AM.7, Y54E5A.2, Y54F10BM.9, Y59E9AL.36, Y71G12B.13, Y76B12C.3, Y95D11A.3, zag-1, ZC239.21, ZC373.5, zen-4, zfp-2, zim-3, ZK512.1, ZK930.4, ztf-6, zyg-12
